ZNF461 (zinc finger protein 461)
Homo sapiens, ChEA3 tissue library, urinary

Content: genes co-expressed with the factor in samples of this tissue

Co-expressed genes (300):
ZNF234 ZFP30 ZNF567 ZNF283 ZNF225 GDPD1 PTCD3 ZNF230 HAUS3 ZNF714 ZNF529 MMS22L CEP57L1 ZNF568 NAA25 FAM106A ZNF546 GTPBP10 FERRY3 ZNF829 ZNF530 ZNF235 MEIOC MTX3 ZNF570
MTBP DNAJC24 ANGEL2 CCDC150 ZNF8 ZNF850 MPHOSPH9 ESCO2 CCDC138 CEP97 GTF2H2 TAS2R14 ZNF260 PTBP2 ZSCAN12 ZNF224 RAD1 CCDC163 ZNF619 SUV39H2 THUMPD2 ZRANB3 AFG2A FANCM ZNF451
USP37 AKAP5 ZGRF1 SGTB TUBD1 UTP6 ZNF724 SCO1 FBXO22 SNIP1 ALG10B CEP43 NUP155 UBE3D HACE1 SMYD4 ZFP14 ZNF2 LRRC34 CPSF2 ZYG11A CENPL ZFP82 G2E3 ZNF566
DDX52 HELLS ZNF620 SCAI ZNF207 ORC2 S100PBP ME2 OTUD3 FANCD2 TEFM LINC02210 ZNF678 SRSF10 DDX55 CEP83 ZNF227 MTPAP ZNF549 ZNF215 FNBP1P1 ZNF221 ZNF45 DGKE FAM204A
NEU3 BRIP1 MYSM1 COG2 ECT2L METTL2A GLB1L3 RAD51C ZNF268 RIF1 UTP15 ELP4 NUP42 MRE11 CEP76 WDR17 MAPKAPK5 PDE12 GPR63 NUP43 RLIM ZNF790 ZMYM1 WDR12 ZNF382
ZC3H14 RPGRIP1L ZFAND4 TSLIG2 LSM11 GEN1 TM2D3 ZNF169 ZKSCAN5 FAAP24 CCP110 ZCCHC8 ZNF639 TAS2R43 PTCD2 GTF3C3 ZNF780B PAPOLG ZNF765 FZD3 MORN1 ARL17B CEP44 THAP6 ZNF100
DDX18 ZNF431 ZNF569 CACNB4 ZNF540 NUBPL TTF2 SLF1 GK5 DPY19L3 TUBGCP4 QTRT2 LRRC37A9P ORC6 ATP6V0A2 DFFB SKA1 FSAF1 LRRC58 TCEANC2 TMEM67 RBM28 ATAD5 XRCC2 DBF4B
CCSAP TMEM161B ZNF273 FAM227A THAP5 RBM41 TRIM59 ABHD18 CIMIP5 ADAT2 CA6 UBXN2A ZNF621 SLC60A2 CIDECP1 ZNF17 TMEM266 NRDE2 TBC1D31 DTD2 TCEANC TAS2R31 LYRM7 TAS2R50 ZSCAN20
AIRIM RP11-288K12.1 TTLL7 KHDC4 MRPS30 ABHD1 LRRTM4 NGLY1 ZNF284 UMPS MCM8 RRP15 CRLF3 ZNF793 ZNF507 RP11-286N22.8 KNTC1 C17orf75 XPO1 RPL7L1 MISO1 B3GALNT2 TYW5 COX18 KRR1
CTD-2192J16.17 ASB18 ZNF543 ZSCAN23 MTO1 PTGES3L CCDC144CP CTD-2026D20.3 CENPK LA16C-431H6.6 BCAS4 TRAPPC2 ZNF492 ZNF200 EMC3-AS1 RPS6KL1 AGO3 TADA2A WDR62 CCNT1 ZNF557 AP4S1 NME6 SLC4A1AP HUS1
TUT4 RP11-673D15.8 ZNF99 GSTCD NUP58 SLC35A3 RPS6KB1 UTP25 MATR3 EXOSC2 GPR82 ZNF383 SLC25A33 WDR76 RP11-111M22.2 ZNF607 RP11-444E17.6 PSMG4 ZMYM6 FAM221A MCM9 PANK3 PMS1 NAA16 DNAJB7
ZNF548 C12orf43 XPNPEP3 AF111168.1 NHLRC2 LONRF2 GOSR1 SLC30A6 USP32P2 SREK1 ZNF483 ZNF430 THADA CCDC142 POLN ART3 BEND2 TAF8 ZNF180 RP11-386I23.1 RP11-63K6.1 FAXC YTHDC2 SENP5 OR7D2
